Organism: Homo sapiens
Source: miEAA, GO Annotations indirect mature

microRNAs (87):
- hsa-let-7b-5p
- hsa-miR-105-5p
- hsa-miR-106a-3p
- hsa-miR-106a-5p
- hsa-miR-106b-5p
- hsa-miR-10a-5p
- hsa-miR-1297
- hsa-miR-130a-3p
- hsa-miR-130b-3p
- hsa-miR-130b-5p
- hsa-miR-142-5p
- hsa-miR-149-5p
- hsa-miR-151a-5p
- hsa-miR-15a-5p
- hsa-miR-15b-5p
- hsa-miR-16-5p
- hsa-miR-17-5p
- hsa-miR-1914-5p
- hsa-miR-195-5p
- hsa-miR-205-5p
- hsa-miR-20a-5p
- hsa-miR-20b-5p
- hsa-miR-25-3p
- hsa-miR-26a-5p
- hsa-miR-26b-5p
- hsa-miR-301a-3p
- hsa-miR-301b-3p
- hsa-miR-3064-3p
- hsa-miR-32-3p
- hsa-miR-320a-3p
- hsa-miR-324-3p
- hsa-miR-324-5p
- hsa-miR-331-3p
- hsa-miR-338-5p
- hsa-miR-33a-3p
- hsa-miR-33a-5p
- hsa-miR-340-5p
- hsa-miR-3609
- hsa-miR-365a-3p
- hsa-miR-365b-3p
- hsa-miR-3666
- hsa-miR-3667-3p
- hsa-miR-3671
- hsa-miR-3692-3p
- hsa-miR-421
- hsa-miR-424-5p
- hsa-miR-4272
- hsa-miR-4295
- hsa-miR-4307
- hsa-miR-4436b-5p
- hsa-miR-4465
- hsa-miR-448
- hsa-miR-4524a-5p
- hsa-miR-4524b-5p
- hsa-miR-454-3p
- hsa-miR-4796-3p
- hsa-miR-497-5p
- hsa-miR-503-5p
- hsa-miR-5089-3p
- hsa-miR-519a-3p
- hsa-miR-519b-3p
- hsa-miR-519c-3p
- hsa-miR-519d-3p
- hsa-miR-526b-3p
- hsa-miR-548ah-5p
- hsa-miR-5590-3p
- hsa-miR-5697
- hsa-miR-580-3p
- hsa-miR-587
- hsa-miR-607
- hsa-miR-6074
- hsa-miR-615-3p
- hsa-miR-625-3p
- hsa-miR-646
- hsa-miR-6509-3p
- hsa-miR-6509-5p
- hsa-miR-6734-3p
- hsa-miR-6801-3p
- hsa-miR-6810-3p
- hsa-miR-6826-3p
- hsa-miR-6838-5p
- hsa-miR-6868-3p
- hsa-miR-7853-5p
- hsa-miR-802
- hsa-miR-877-5p
- hsa-miR-92a-3p
- hsa-miR-93-5p

microRNA set: presynaptic cytosol (GO:0099523)
